Organism: Pseudomonas aeruginosa PAO1
Source: iModulonDB, dataset precise364
Method: independent component analysis of an RNA expression compendium
Expression variance explained: 1.77%

Member genes:
- PA2384: hypothetical protein [Inorganic ion transport and metabolism]
- pvdQ (PA2385): acyl-homoserine lactone acylase PvdQ [Function unknown]
- pvdA (PA2386): L-ornithine N5-oxygenase [Secondary metabolites biosynthesis, transport, and catabolism]
- pvdR (PA2389): pyoverdine biosynthesis protein PvdR [Cell wall/membrane/envelope biogenesis]
- pvdT (PA2390): pyoverdine biosynthesis protein PvdT [Defense mechanisms]
- opmQ (PA2391): hypothetical protein [Cell wall/membrane/envelope biogenesis]
- pvdP (PA2392): pyoverdine biosynthesis protein PvdP [Function unknown]
- PA2393: dipeptidase [Amino acid transport and metabolism]
- pvdN (PA2394): pyoverdine biosynthesis protein PvdN [Amino acid transport and metabolism]
- pvdO (PA2395): pyoverdine biosynthesis protein PvdO [Function unknown]
- pvdF (PA2396): pyoverdine synthetase F [Nucleotide transport and metabolism]
- pvdE (PA2397): pyoverdine biosynthesis protein PvdE [Inorganic ion transport and metabolism]
- fpvA (PA2398): ferripyoverdine receptor [Cell wall/membrane/envelope biogenesis]
- pvdD (PA2399): pyoverdine synthetase D [Secondary metabolites biosynthesis, transport, and catabolism]
- pvdJ (PA2400): pyoverdine biosynthesis protein PvdJ [Secondary metabolites biosynthesis, transport, and catabolism]
- PA2402: peptide synthase [Secondary metabolites biosynthesis, transport, and catabolism]
- PA2403: hypothetical protein [Function unknown]
- PA2404: hypothetical protein [Function unknown]
- PA2405: hypothetical protein
- PA2407: adhesion protein [Inorganic ion transport and metabolism]
- PA2408: ABC transporter ATP-binding protein [Inorganic ion transport and metabolism]
- PA2409: ABC transporter permease [Inorganic ion transport and metabolism]
- PA2410: hypothetical protein [Inorganic ion transport and metabolism]
- PA2411: thioesterase [Secondary metabolites biosynthesis, transport, and catabolism]
- PA2412: hypothetical protein [Function unknown]
- pvdH (PA2413): diaminobutyrate--2-oxoglutarate aminotransferase [Amino acid transport and metabolism]
- pvdL (PA2424): peptide synthase [Lipid transport and metabolism]
- pvdG (PA2425): pyoverdine biosynthesis protein PvdG [Secondary metabolites biosynthesis, transport, and catabolism]
- pvdS (PA2426): extracytoplasmic-function sigma-70 factor [Transcription]
- PA2427: hypothetical protein
- PA2531: aminotransferase [Amino acid transport and metabolism]
- PA4709: hemin degrading factor [Inorganic ion transport and metabolism]
- phuR (PA4710): heme/hemoglobin uptake outer membrane receptor PhuR [Inorganic ion transport and metabolism]

iModulon: PvdS iModulon
Regulator: PvdS
Function: Pyoverdine synthesis
Category: Biosynthetic Gene Cluster
Overlap with the known regulon: precision 39%, recall 93%
